Organism: Homo sapiens
Source: Harmonizome dataset HMDB Metabolites of Enzymes
Set type: metabolite
Association: protein-metabolite associations by manual literature curation
Measurement: association by literature curation

Genes (34):
MGLL, MTTP, CPT2, MOGAT2, SLC27A1, CETP, LIPE, LIPA, CEL, APOA1, CD36, P4HB, LIPF, CES1, DGAT1, LPL, CPT1A, CPT1B, PNLIPRP2, APOC3, MOGAT1, PNPLA4, MOGAT3, LIPC, APOA5,
PNPLA3, APOB, APOA4, APOE, LIPG, PNLIP, PNLIPRP1, DGAT2, PLB1

Gene set: TG(18:4(6Z,9Z,12Z,15Z)/20:4(8Z,11Z,14Z,17Z)/o-18:0)
Link: http://www.hmdb.ca/metabolites/HMDB55512
